GO term: negative regulation of eclosion
Species: Drosophila melanogaster
Database: Gene Ontology annotations
Description: Any process that stops, prevents, or reduces the frequency, rate or extent of eclosion.
Identifier: GO:0045804
Synonyms: down regulation of eclosion; down-regulation of eclosion; downregulation of eclosion
Parent terms: is a regulation of eclosion; is a negative regulation of developmental process; is a negative regulation of multicellular organismal process
Regulates: negatively regulates eclosion
Aspect: biological process
Evidence codes: IMP mutant phenotype

Genes annotated directly (1):
- lark (lark): involved in, IMP PMID:8307324; IMP PMID:9120432
